Relations of Homo sapiens MOCS2 in MSigDB transcription factor motif sets, through Pathway Commons

MOCS2 has its expression controlled by NRF1; SP1.